# Colon HT-29 BTO:0000182 P001565

Organism: Homo sapiens
Source: Enrichr library ProteomicsDB 2020
Set type: proteins with high abundance in a cell line or tissue by mass spectrometry
Resource: https://www.proteomicsdb.org/

Genes (247):
PGM5 PRDX3 TOMM40 HADH KDM6A CYRIB DERL1 GSTP1 BARD1 CD63 JUP ITGB8 SPG21 GALNT3 STARD13 EI24 COX8A PSENEN RALB TRERF1 PCNA TBC1D8B SNX14 PHF21A SS18L2
SCG2 DNAJC5 GTF2IRD1 ANKRD22 TRPS1 GPI LMTK2 SLC12A4 SIK2 RAB14 PPA2 GCHFR PPA1 S100P COX5A KRT20 ARHGAP39 PAFAH1B3 FAAP100 PLXNA2 KRTCAP2 BCAM ANXA2 ATL3 MYH14
PARP16 KAT6A KRT13 TTC31 TOMM6 TSPAN3 XRCC5 SUMO1 CARD9 EFNB1 HGFAC MTAP NSDHL SPCS2 SSH3 SPINT2 NUDT21 FAR1 MYSM1 S100A4 EPS8L1 PPIB LGALS3BP STK39 SLC67A1
ERMP1 TTC21B UQCC6 ISOC2 SREBF2 PHF12 PDZD11 CRIP2 NDUFS3 ALDH1A1 ORMDL3 CBFA2T2 LRRC57 MSH5 SPTLC1 PLXNA1 CAMSAP2 AGRN PIK3C2G GSTK1 ACSL5 BCAP31 PDCD6 GRPEL1 PDCD10
PEAK1 MAL2 ETFB LYST POR VAMP3 MANSC4 CALB2 TGM2 FAM91A1 ACOT11 EVI5 VMA21 HSDL2 FAM3C ZBTB2 STIP1 RRM1 BAZ1A UGT8 ECHS1 LRPPRC VAPA ADAT1 RTN3
QSOX2 LACTB2 KLK6 DNM1 SDF2 RENBP LSM5 KRT19 ARMC10 CPAP NDEL1 RGL2 POLI MAN1B1 EPCAM RAB25 CMTM7 SDCBP DDOST SMAD3 MPP2 KRT79 CLDN3 RTN1 CDH1
CTNNA1 RANBP1 IQGAP1 IER3IP1 SNCG FYCO1 CCDC47 DCTN4 AGPAT2 TNRC18 RCE1 LPCAT2 TNRC6C RAB1B KRT18 BCOR C9orf43 TBX3 TUBGCP5 PYGM CA9 TSPAN8 LPCAT3 CAPNS1 PVR
PSPH MAST2 PUS7 YWHAB SENP6 ABCC3 RAB11A RAB6A ST14 FASTKD3 ST3GAL1 NF1 TPI1 CEACAM1 FAM3A VAPB GANAB SERPINB1 DOLPP1 TSPAN1 SLC2A1 LARP6 TRIM29 HRAS NEFM
KATNB1 TMT1B AHDC1 PLS1 TALDO1 TCHP LATS1 MANSC1 FCER1G TOMM7 C8orf82 LAMP1 SORD CRABP2 DHRS11 EPC1 REST YWHAG MT-CO2 TPCN1 S100A10 CHMP2B SLC12A2 MB21D2 ETFA
CAPG KRT8 CASZ1 GLB1L2 ABHD10 EBP PDIA4 ACOX1 HYOU1 CAPN1 SELENOI USP40 LCN2 AHNAK KRT80 FBXO11 PDIA3 SYNGR2 CSPP1 RAB7A AGMAT YWHAZ
